Stage IV Colorectal Cancer
Homo sapiens, Enrichr library DisGeNET

Set type: genes associated with a disease
Resource: https://www.disgenet.org

Genes (11):
SMAD4 WNT3A ACTB TP53 POTEF HOTAIR MMP9 KRAS EGFR CCR6 PTGS2
